neuron projection organization
Homo sapiens, Harmonizome dataset GO Biological Process Annotations 2023

Link: http://amigo.geneontology.org/amigo/term/GO_0106027
Set type: biological process
Association: gene-biological process associations from curated gene annotations
Measurement: association by literature curation

Genes (17):
- ABCD1 (ATP binding cassette subfamily D member 1)
- ABCD2 (ATP binding cassette subfamily D member 2)
- APP (amyloid beta precursor protein)
- ARF1 (ARF GTPase 1)
- ATP1A3 (ATPase Na+/K+ transporting subunit alpha 3)
- CHRNA7 (cholinergic receptor nicotinic alpha 7 subunit)
- DCTN1 (dynactin subunit 1)
- GSK3B (glycogen synthase kinase 3 beta)
- INS (insulin)
- INSR (insulin receptor)
- KIFBP (kinesin family binding protein)
- LGMN (legumain)
- MAP1A (microtubule associated protein 1A)
- PICK1 (protein interacting with PRKCA 1)
- PLS1 (plastin 1)
- PRNP (prion protein (Kanno blood group))
- PSEN1 (presenilin 1)
